Organism: Mus musculus
Source: Mouse Genome Informatics, Mammalian Phenotype annotations of single-gene genotypes

Genes whose perturbation gives this phenotype (2):
- Pax8 (paired box 8): Pax8<tm1Pgr>/Pax8<tm1Pgr> PMID:17082261
- Cbl (Cbl proto-oncogene): Cbl<tm1Wlan>/Cbl<tm1Wlan> PMID:12591907

Phenotype: dilated oviduct
an expansion in the volume or area of one or both tubes through which the ova pass from the ovary to the uterus, usually with an increase in contained fluid
Identifier: MP:0009069
Synonyms: dilated fallopian tubes; dilated oviducts; dilated salpinges; dilated salpinx; dilated salpinx uterina; dilated tuba fallopiana
Parent terms: is a abnormal oviduct size
